xeroderma pigmentosum group F
Rattus norvegicus, Alliance of Genome Resources disease annotations

A xeroderma pigmentosum characterized by milder symptoms and later onset of skin cancer that has material basis in homozygous or compound heterozygous mutation in the ERCC4 gene on chromosome 16p13.

Identifier: DOID:0110848
Synonyms: Xeroderma Pigmentosum, Complementation Group F; xeroderma pigmentosum, type F; xeroderma pigmentosum, type F/Cockayne syndrome; xeroderma pigmentosum VI; XP6; XPF
Parent terms: is a xeroderma pigmentosum
Evidence codes: IEA electronic annotation

Associated genes (2):
- Ercc4 (ERCC excision repair 4, endonuclease catalytic subunit): implicated via orthology, IEA based on ERCC4 (Hsa), Ercc4 (Mmu)
- Ercc4l1 (excision repair cross-complementing rodent repair deficiency, complementation group 4-like 1): implicated via orthology, IEA based on ERCC4 (Hsa), Ercc4 (Mmu)
